Organism: Rattus norvegicus
Source: Alliance of Genome Resources disease annotations
Evidence codes: IEA electronic annotation

Associated genes (1):
- L2hgdh (L-2-hydroxyglutarate dehydrogenase): implicated via orthology, IEA based on L2HGDH (Hsa), L2hgdh (Mmu)

Disease: L-2-hydroxyglutaric aciduria
An 2-hydroxyglutaric aciduria that involves damage to cerebellum affecting movement coordination resulting in problems with balance and muscle coordination (ataxia).
Identifier: DOID:0050574
Synonyms: L2HGA; L2HGDH-RELATED CONDITION; L-2-hydroxyglutaric acidemia; L-2-hydroxyglutaricacidemia
Parent terms: is a 2-hydroxyglutaric aciduria; is a cerebellar disease
